Organism: Homo sapiens
Source: miEAA, miRTarBase mature

microRNAs (17):
hsa-miR-139-3p, hsa-miR-548aa, hsa-miR-224-3p, hsa-miR-3148, hsa-miR-7853-5p, hsa-miR-548ap-3p, hsa-miR-580-5p, hsa-miR-6124, hsa-miR-329-3p, hsa-miR-105-5p, hsa-miR-509-3p, hsa-miR-548t-3p, hsa-miR-3978, hsa-miR-362-3p, hsa-miR-4694-3p, hsa-miR-24-3p, hsa-miR-522-3p

microRNA set: BCAR1
